GO term: establishment or maintenance of cell polarity
Species: Caenorhabditis elegans
Database: Gene Ontology annotations
Description: Any cellular process that results in the specification, formation or maintenance of anisotropic intracellular organization or cell growth patterns.
Identifier: GO:0007163
Parent terms: is a cellular process
Child terms with annotated genes: establishment or maintenance of polarity of embryonic epithelium (1); establishment of cell polarity (64); maintenance of cell polarity (1); establishment or maintenance of cytoskeleton polarity (11); establishment or maintenance of neuroblast polarity (1); establishment or maintenance of bipolar cell polarity (9); establishment or maintenance of cell polarity regulating cell shape (1)
Aspect: biological process
Evidence codes: IBA biological aspect of ancestor; IDA direct assay; IEA electronic annotation; IEP expression pattern; IGI genetic interaction; IMP mutant phenotype

Genes annotated directly (19):
- mes-1 (Protein mes-1): involved in, IMP PMID:11003841
- cdh-4 (Cadherin-4): involved in, IMP PMID:16631156; IEA
- vrk-1 (Serine/threonine-protein kinase VRK1): involved in, IMP PMID:19679119
- par-6 (Partitioning defective protein 6): involved in, IGI with UniProtKB:Q21610 PMID:8898226
- cdc-42 (Cell division control protein 42 homolog): involved in, IGI with par-3 PMID:11412996; IMP PMID:11412997
- pkc-3 (Protein kinase C-like 3): involved in, IGI with par-3 PMID:9716526; IEA
- par-3 (PDZ domain-containing protein;Partitioning defective protein 3): involved in, IGI with UniProtKB:Q21610 PMID:8521491
- strd-1 (STE20-related kinase adapter protein strd-1): involved in, IMP PMID:20023164
- chw-1 (CHp/Wrch Rho-like protein homolog): involved in, IGI with cam-1, lin-18 PMID:26208319; IGI with lin-17 PMID:26208319; IGI with lin-17, vang-1 PMID:26208319; IGI with lin-18 PMID:26208319
- lin-44 (Abnormal cell lineage protein 44): involved in, IMP PMID:8026318
- par-4 (Serine/threonine-protein kinase par-4): involved in, IMP PMID:20023164; IMP PMID:21276723
- let-413 (PDZ domain-containing protein;Protein Scribble homolog let-413): involved in, IEP PMID:10878806; IEP PMID:14578922
- ooc-3 (Chloride channel CLIC-like protein 1): involved in, IDA PMID:10769231
- sad-1 (Serine/threonine kinase SAD-1): involved in, IMP PMID:20023164
- par-1 (Serine/threonine-protein kinase par-1): involved in, IMP PMID:20023164
- egl-27 (Egg-laying defective protein 27;GATA-type domain-containing protein): involved in, IMP PMID:9927605
- cdh-1 (Cadherin domain-containing protein): involved in, IEA
- hmr-1 (Cadherin-related hmr-1): involved in, IEA
- sax-1 (Serine/threonine-protein kinase sax-1): involved in, IMP PMID:10982409; IBA

Genes annotated directly: involved in, IBA (7):
ced-10 rac-2 ras-1 ras-2 sax-2 T16G1.9 Y71H2AM.12

Further genes annotated to more specific terms (71):
acs-1, ags-3, aspm-1, bar-1, cam-1, cdk-5, ced-1, ced-12, ced-6, ced-7, cmd-1, crb-1, crp-1, cyk-3, dhc-1, dlg-1, dnc-1, dnc-2, dsh-1, dsh-2, dyf-19, egl-20, F07C6.4, F54A3.2, gad-1,
gpa-16, gpb-1, gsk-3, hmp-2, let-767, let-99, lgl-1, lin-26, lin-5, lis-1, magu-2, mel-26, mig-14, mig-2, mig-5, mlc-4, mls-2, mom-2, mom-5, npp-1, npp-11, npp-13, npp-3, npp-4, nud-2,
par-5, pat-6, ppfr-1, R02C2.1, R07E4.1, skr-2, sptl-1, src-1, T08D2.8, tba-1, tba-2, ubxn-2, unc-116, unc-33, unc-44, unc-5, unc-6, warf-1, wrm-1, yap-1, zyg-9
